transforming growth factor beta ligand-receptor complex
Mus musculus, Gene Ontology annotations

A protein complex that is formed by the association of a TGF-beta dimeric ligand with 2 molecules of each receptor molecule, TGF-beta type I receptor and TGF-beta type II receptor. The receptor molecules may form homo- or heterodimers but only once bound by the ligand.

Identifier: GO:0070021
Synonyms: TGF-beta ligand-receptor complex; TGFb ligand-receptor complex; TGFbeta ligand-receptor complex
Parent terms: is a plasma membrane signaling receptor complex; is a serine/threonine protein kinase complex
Aspect: cellular component
Evidence codes: IEA electronic annotation; ISO sequence orthology; ISS sequence or structural similarity

Genes annotated directly (5):
- Ceacam2 (CEA cell adhesion molecule 2): part of, ISO
- Tgfb1 (transforming growth factor, beta 1): part of, ISO
- Tgfb3 (transforming growth factor, beta 3): part of, ISO
- Tgfbr1 (transforming growth factor, beta receptor I): part of, IEA; ISS; ISO
- Tgfbr2 (transforming growth factor, beta receptor II): part of, IEA; ISS; ISO
